Organism: Drosophila melanogaster
Source: FlyEnrichr library GO Biological Process 2018
Set type: genes annotated to a Gene Ontology biological process

Genes (18):
eag, Elk, Hk, Irk1, Irk2, Irk3, KCNQ, Ncc69, pyx, sei, Sh, Shab, Shal, Shaw, Shawl, SK, slo, SLO2

Set: potassium ion transport (GO:0006813)
